# GRHL1 (grainyhead like transcription factor 1)

Organism: Homo sapiens
Source: ChEA3 tissue library, liver
Content: genes co-expressed with the factor in samples of this tissue

Co-expressed genes (300):
MLH3, CNST, P2RY12, MED12L, AKAP19, CAVIN2, WHAMMP2, SH3BGRL2, NT5C3AP1, RD3L, SRSF6, RGS18, ENKUR, DYTN, PPBPP2, PXT1, NT5C3A, PDE6H, LGALSL, ACRBP, TRAPPC3L, RP11-142C4.4, KIF28P, ANKDD1B, TLR5,
DAPP1, ZNF438, PTP4A2P2, TMEM40, DDX11L1, PSTPIP2, TLK1, SLC18A2, NAT8B, MMD, TPT1P4, GNG11, MAP3K7CL, FAM81B, CRBN, H2AC6, MORC1, TUBB1, BEND2, CD226, RGS10, PTCRA, GUCY1B1, RARRES2P4, WHAMMP3,
CCDC175, PIP4K2A, RP11-1180F24.1, VN1R110P, PCMTD1, OR2B2, GLYATL1P1, DERA, METTL21EP, E2F6P4, BANK1, MTHFD2L, LGALS12, FRMD3, GP1BA, GNG8, NIFKP3, RP11-578F21.9, STON2, TTC33, ANKRD55, TMEM140, DNM3, LMOD3, TUBA8,
RP11-142C4.5, PLA2G12A, GRAP2, PF4, RP11-628J14.1, NRGN, GP9, TNNC2, ACCSL, SPX, RP11-368N21.1, CXCR2P1, C12orf76, AP000705.8, CMTM5, OR2B6, TRPC2, DDX11L16, PVALB, ZFAND1, ASS1P1, PLEKHA8P1, LY6G5C, TRBV7-5, CTD-3214H19.16,
GPR55, MPIG6B, GP5, RP11-420K14.3, RAB27B, ARMC3, CMAHP, LSMEM1, EFHC2, CCT6A3P, MYZAP, CCT6A2P, TM6SF1, CCL5, RP11-420K14.2, SMIM5, AC007906.1, PCP2, RNF212B, GP6, TP53TG3D, SVIP, RGS6, PIP4P2, ZNF271P,
CA2, RAP2B, GLYATL1P2, SMPD4P1, SCFD2, SEC14L5, MARCKSL1P2, RAB37, ZNF185, RP1-34B20.4, SPANXN4, MFAP3L, AGBL5, PLAAT1, ALOX12, RP3-370M22.8, ELOVL7, STMP1, PTPN18, F13A1, CPNE5, LIMS1, GGTA1P, MARCHF2, RSU1,
LY6G6F, SH3BGRL, DNAH12, GSTA6P, SLFN14, BPIFB3, IL25, PRR29, MAX, RRM2P3, TREML1, RP11-203M5.6, GLYATL2, YPEL5, UBE2W, PRUNE1, H3C10, SRSF8, ATL1, CLK3P2, DADB-110M10.7, XXBAC-BPG32J3.19, TRAPPC2, NCOA4, SLA2,
LOC100421166, AC006509.7, EGF, THEM5, MIR1199, AF146191.1, OST4, AP003068.18, OR6R1P, LANCL3, DRC7, PDCD10, SELP, AL356053.1, TMEM91, CFAP161, SCGB1C2, PCNP, RPL23AP37, FYB1, PRKAR2B, CABP5, RUFY1, SV2C, RIOK3,
PCDHGA10, INKA1, RP11-550F7.1, DDX11L2, LYPLAL1, DGKG, CCDC7, C6orf62, HSPB3, OVOS2P, LOXHD1, RP11-179A10.2, TRBV5-4, SECISBP2, DDX11L9, ZNF542P, SLC6A4, MFSD1, TRBV28, NEXN, KCNA3, CETN4P, MTURN, FO538757.2, MBNL1,
GP1BB, MCEMP1, ITGA2B, PCGF5, RPL37AP1, TBPL1, TRBV7-4, MOB3C, CMTM2, PRIMPOL, HNRNPA1P40, TBC1D15, HACD4, ARHGEF9, RABGAP1L, TRBV7-2, DCLRE1A, ACSBG1, ARHGAP18, ELF1, SBSPON, SKAP2, NCBP2L, TDRP, SNN,
FRMD4B, TREML3P, ZNF365, RP11-578C11.2, RP11-632K20.7, UBXN11, RP11-44F14.1, MEIS1, M1AP, GSTM5, CKLF-CMTM1, PCYT1B, MPL, LEPROT, PLCH1, ESAM, ARHGAP6, EMC3, GCOM1, CYP2F2P, STXBP3, SNAP23, VAMP7, RNF11, RP11-569D9.5,
JSRP1, MINDY1, PF4V1, FAM30C, ATP13A5, H2BC21, CPNE4, FREM3, RP11-798K23.5, DDX11L10, XIRP2, SCGB1C1, TXNL4B, SCLT1, PELI2, CATSPER1, AQP10, PGBD4P1, KIF2A, SAXO6, CAMTA1, STX7, CHRNA2, KCNRG, SLC8A3
